white fat
Mus musculus, Alliance of Genome Resources curated wild-type expression

Identifier: EMAPA:35926
Parent terms: part of adipose tissue
Aspect: anatomical structure

Genes expressed here (450):
- Abca1: (TS28, knock-in reporter) PMID:24194600
- Abca3: (TS28, western) PMID:17142808
- Abcg2 (ATP binding cassette subfamily G member 2 (Junior blood group)): (TS28, knock-in reporter) PMID:24194600
- Abhd15: (TS28, knock-in reporter) PMID:24194600
- Acadm: (TS28, northern) PMID:9271417
- Acap1: (TS28, knock-in reporter) PMID:24194600
- Acat2: (TS28, knock-in reporter) PMID:24194600
- Ackr4: (TS28, RT-PCR)
- Acly: (TS28, northern) PMID:14662765; (TS28, western) PMID:14662765
- Acsf2: (TS28, knock-in reporter) PMID:24194600
- Acsm2: (TS28, knock-in reporter) PMID:24194600
- Acvr1c: (TS28, knock-in reporter) PMID:24194600
- Acvrl1: (TS28, RT-PCR)
- Adam21: (TS28, RT-PCR)
- Adamts4: (TS28, RT-PCR)
- Adamts5: (TS28, RT-PCR)
- Adck2 (aarF domain containing kinase 2): (TS28, knock-in reporter) PMID:24194600
- Adcy3 (adenylate cyclase 3): (TS28, RT-PCR)
- Adcy4: (TS28, RT-PCR)
- Adcy7: (TS28, RT-PCR)
- Adgrd1: (TS28, RT-PCR) PMID:31202927
- Adgre5: (TS28, RT-PCR)
- Adipoq (adiponectin, C1Q and collagen domain containing): (TS28, northern) PMID:12588883
- Adipor1: (TS28, RT-PCR)
- Adipor2: (TS28, RT-PCR); (TS28, knock-in reporter) PMID:24194600
- Adora1: (TS28, knock-in reporter) PMID:24194600
- Aebp1: (TS28, immunohistochemistry) PMID:11438679
- Agpat1: (TS28, knock-in reporter) PMID:24194600
- Ahnak: (TS28, knock-in reporter) PMID:24194600
- AI837181: (TS28, knock-in reporter) PMID:24194600
- Akap11: (TS28, knock-in reporter) PMID:24194600
- Aldh1a3 (aldehyde dehydrogenase family 1, subfamily A3): (TS28, knock-in reporter) PMID:24194600
- Aldoa (aldolase A, fructose-bisphosphate): (TS28, knock-in reporter) PMID:24194600
- Alg2: (TS28, knock-in reporter) PMID:24194600
- Angptl4 (angiopoietin-like 4): (TS28, northern) PMID:10866690; (TS28, knock-in reporter) PMID:24194600
- Ap4e1: (TS28, knock-in reporter) PMID:24194600
- Aph1a (aph1 homolog A, gamma secretase subunit): (TS28, knock-in reporter) PMID:24194600
- Aqp1: (TS28, knock-in reporter) PMID:24194600
- Arf1: (TS28, knock-in reporter) PMID:24194600
- Arhgef10: (TS28, knock-in reporter) PMID:24194600
- Asb8: (TS28, knock-in reporter) PMID:24194600
- Atl2 (atlastin GTPase 2): (TS28, knock-in reporter) PMID:24194600
- Atn1: (TS28, knock-in reporter) PMID:24194600
- Atp2a2: (TS28, knock-in reporter) PMID:24194600
- Atp5mk: (TS28, knock-in reporter) PMID:24194600
- Atp5po: (TS28, knock-in reporter) PMID:24194600
- Atp8a1: (TS28, RNA in situ) PMID:11015572; (TS28, RT-PCR)
- Atp8b3: (TS28, northern) PMID:12652657; (TS28, RT-PCR) PMID:12652657
- Avpr1a: (TS28, RT-PCR)
- Avpr1b: (TS28, RT-PCR)
- Axin2: (TS28, knock-in reporter) PMID:24194600
- Axl (AXL receptor tyrosine kinase): (TS28, RT-PCR)
- B3galnt1: (TS28, RT-PCR)
- B3galt2: (TS28, RT-PCR)
- B3galt5: (TS28, RT-PCR)
- Bach1: (TS28, knock-in reporter) PMID:24194600
- BC106175: (TS28, northern) PMID:12652657; (TS28, RT-PCR) PMID:12652657
- Bglap3: (TS28, RT-PCR) PMID:31202927
- Bhlhe40 (basic helix-loop-helix family, member e40): (TS28, knock-in reporter) PMID:24194600
- Borcs6: (TS28, knock-in reporter) PMID:24194600
- C1qb: (TS28, knock-in reporter) PMID:24194600
- C1ql3: (TS28, RT-PCR) PMID:21378161
- C3: (TS28, knock-in reporter) PMID:24194600
- Cacna1c: (TS28, RT-PCR)
- Cacna2d3: (TS28, RT-PCR)
- Cacng4: (TS28, RT-PCR)
- Calr: (TS28, western) PMID:35867696
- Capn7 (calpain 7): (TS28, RT-PCR)
- Casp12: (TS28, RT-PCR)
- Cck: (TS28, RT-PCR)
- Ccnt2: (TS28, knock-in reporter) PMID:24194600
- Ccr1l1 (C-C motif chemokine receptor 1 like 1): (TS28, RT-PCR)
- Ccr7: (TS28, RT-PCR)
- Cdc34: (TS28, knock-in reporter) PMID:24194600
- Cdo1: (TS28, northern) PMID:10982846
- Cdr1os: (TS28, RT-PCR) PMID:29887379
- Cebpa (CCAAT/enhancer binding protein alpha): (TS28, northern) PMID:12588883; (TS28, northern) PMID:10982846; 3 more
- Cebpb: (TS27, RT-PCR) PMID:26243869; (TS26, RT-PCR) PMID:26243869; 2 more
- Celsr2: (TS28, RT-PCR)
- Cfd: (TS28, northern) PMID:10982846
- Chd2: (TS28, RT-PCR) PMID:16810678
- Chd4: (TS28, knock-in reporter) PMID:24194600
- Chpt1: (TS28, knock-in reporter) PMID:24194600
- Chrdl1: (TS28, RNA in situ) PMID:11401399
- Chrna2: (TS28, RT-PCR)
- Chst3: (TS28, RT-PCR)
- Chtf18: (TS28, knock-in reporter) PMID:24194600
- Clca2: (TS28, RT-PCR)
- Clcc1: (TS28, knock-in reporter) PMID:24194600
- Clptm1l: (TS28, northern) PMID:12652657
- Clpx: (TS28, knock-in reporter) PMID:24194600
- Cnbp: (TS28, knock-in reporter) PMID:24194600
- Cnot1: (TS28, western) PMID:21741365
- Cnot10: (TS28, western) PMID:21741365
- Cnot2: (TS28, western) PMID:21741365
- Cnot3: (TS28, western) PMID:21741365
- Cnot6: (TS28, western) PMID:21741365
- Cnot6l: (TS28, western) PMID:21741365
- Cnot7: (TS28, western) PMID:21741365
- Cnot8: (TS28, western) PMID:21741365
- Cnot9: (TS28, western) PMID:21741365
- Comt: (TS28, knock-in reporter) PMID:24194600
- Cracd: (TS28, RNA in situ) PMID:31234534
- Crhr2: (TS28, RT-PCR) PMID:15514029
- Cript: (TS28, knock-in reporter) PMID:24194600
- Ctdsp1: (TS28, knock-in reporter) PMID:24194600
- Ctsc: (TS28, RT-PCR)
- Ctsk: (TS28, western) PMID:12652657; (TS28, northern) PMID:12652657
- Cttn (cortactin): (TS28, knock-in reporter) PMID:24194600
- Cul4a: (TS28, knock-in reporter) PMID:24194600
- Cxcr3: (TS28, RT-PCR)
- Cyb5d1: (TS28, knock-in reporter) PMID:24194600
- Cyp2e1: (TS28, knock-in reporter) PMID:24194600
- Cyp2u1: (TS28, knock-in reporter) PMID:24194600
- Dapk1: (TS28, knock-in reporter) PMID:24194600
- Dbr1: (TS28, knock-in reporter) PMID:24194600
- Dcaf10: (TS28, knock-in reporter) PMID:24194600
- Dctn2: (TS28, knock-in reporter) PMID:24194600
- Dennd2d: (TS28, knock-in reporter) PMID:24194600
- Dglucy: (TS28, western) PMID:28266638; (TS28, RT-PCR) PMID:28266638
- Dhx29: (TS28, knock-in reporter) PMID:24194600
- Dhx30: (TS28, knock-in reporter) PMID:24194600
- Dll4: (TS28, RT-PCR) PMID:10837024
- Dmap1: (TS28, knock-in reporter) PMID:24194600
- Dnaja1: (TS28, knock-in reporter) PMID:24194600
- Dnajb12: (TS28, knock-in reporter) PMID:24194600
- Dnajb13: (TS28, northern) PMID:12652657
- Dnajc14: (TS28, knock-in reporter) PMID:24194600
- Dnajc16: (TS28, knock-in reporter) PMID:24194600
- Dnajc7: (TS28, knock-in reporter) PMID:24194600
- Dnajc9: (TS28, knock-in reporter) PMID:24194600
- Dnm2: (TS28, knock-in reporter) PMID:24194600
- Dnttip1: (TS28, knock-in reporter) PMID:24194600
- Drd5: (TS28, RT-PCR)
- Dst: (TS28, knock-in reporter) PMID:24194600
- Eci2: (TS28, knock-in reporter) PMID:24194600
- Ednra: (TS28, knock-in reporter) PMID:24194600
- Eef1akmt2: (TS28, knock-in reporter) PMID:24194600
- Efemp2: (TS28, RT-PCR)
- Eif4h: (TS28, knock-in reporter) PMID:24194600
- Elavl1: (TS28, knock-in reporter) PMID:24194600
- Elk1 (ETS transcription factor ELK1): (TS28, knock-in reporter) PMID:24194600
- Elof1: (TS28, knock-in reporter) PMID:24194600
- Emc8: (TS28, knock-in reporter) PMID:24194600
- Epb41: (TS28, knock-in reporter) PMID:24194600
- Epb41l1: (TS28, knock-in reporter) PMID:24194600
- Erap1: (TS28, RT-PCR)
- Ermp1: (TS28, northern) PMID:12652657
- Esrra (estrogen related receptor, alpha): (TS28, northern) PMID:9271417; (TS28, knock-in reporter) PMID:24194600
- Esrrg: (TS28, RT-PCR)
- Exosc8 (exosome component 8): (TS28, knock-in reporter) PMID:24194600
- F2rl1 (F2R like trypsin receptor 1): (TS28, RT-PCR) PMID:20152175
- Fabp4: (TS28, northern) PMID:10982846; (TS28, northern) PMID:12588883
- Faim2: (TS28, RT-PCR)
- Fasn: (TS28, northern) PMID:10982846; (TS28, northern) PMID:12588883; 1 more
- Fat3: (TS28, RT-PCR) PMID:31202927
- Fbxo11: (TS28, knock-in reporter) PMID:24194600
- Fbxo30: (TS28, knock-in reporter) PMID:24194600
- Fdxacb1: (TS28, knock-in reporter) PMID:24194600
- Foxo1: (TS28, knock-in reporter) PMID:24194600; (TS28, northern) PMID:10880363
- Foxo3: (TS28, knock-in reporter) PMID:24194600; (TS28, northern) PMID:10880363
- Foxo4 (forkhead box O4): (TS28, northern) PMID:10880363
- Fscn1: (TS28, knock-in reporter) PMID:24194600
- Fzd1: (TS28, RT-PCR)
- Fzd10: (TS28, RT-PCR)
- Fzd4: (TS28, knock-in reporter) PMID:24194600
- Fzd6: (TS28, RT-PCR)
- Fzd8: (TS28, RT-PCR)
- Gabarapl2: (TS28, knock-in reporter) PMID:24194600
- Gabbr1: (TS28, RT-PCR)
- Gabra3: (TS28, RT-PCR)
- Gabra4: (TS28, RT-PCR)
- Gabrp: (TS28, RT-PCR)
- Gabrq: (TS28, RT-PCR)
- Gfod1: (TS28, knock-in reporter) PMID:24194600
- Gga1: (TS28, western) PMID:22291915; (TS28, RT-PCR) PMID:22291915
- Gga2: (TS28, RT-PCR) PMID:22291915; (TS28, western) PMID:22291915
- Gga3: (TS28, RT-PCR) PMID:22291915; (TS28, western) PMID:22291915
- Ghitm: (TS28, northern) PMID:16412389
- Gimap8: (TS28, knock-in reporter) PMID:24194600
- Ginm1: (TS28, knock-in reporter) PMID:24194600
- Glrx3 (glutaredoxin 3): (TS28, northern) PMID:21575136
- Glul: (TS28, northern) PMID:12652657
- Gpat4: (TS28, northern) PMID:16449762
- Gpr151 (G protein-coupled receptor 151): (TS28, RT-PCR)
- Gpr19: (TS28, RT-PCR)
- Gpr37: (TS28, RT-PCR)
- Gpx3: (TS28, northern) PMID:9508085
- Gria4: (TS28, RT-PCR)
- Grik5: (TS28, RT-PCR)
- Grk5 (G protein-coupled receptor kinase 5): (TS28, RT-PCR)
- Grm3: (TS28, RT-PCR)
- Habp4: (TS28, northern) PMID:12652657
- Hcrtr1: (TS28, RT-PCR)
- Hdac10: (TS28, knock-in reporter) PMID:24194600; (TS28, northern) PMID:11677242
- Heg1: (TS28, knock-in reporter) PMID:24194600
- Hemgn: (TS28, knock-in reporter) PMID:24194600
- Hhip: (TS28, RT-PCR) PMID:31202927
- Hif1an: (TS28, western) PMID:20399150
- Hmbs: (TS28, knock-in reporter) PMID:24194600
- Hp: (TS28, northern) PMID:12652657
- Hsf1: (TS28, knock-in reporter) PMID:24194600
- Hspa12a: (TS28, northern) PMID:12652657
- Hspb1: (TS28, knock-in reporter) PMID:24194600
- Htr2b: (TS28, RT-PCR)
- Htr5a (5-hydroxytryptamine (serotonin) receptor 5A): (TS28, RT-PCR)
- Htr7: (TS28, RT-PCR)
- Igf2bp2: (TS28, western) PMID:25863250
- Ikzf5: (TS28, knock-in reporter) PMID:24194600
- Il6st: (TS28, knock-in reporter) PMID:24194600
- Ilk: (TS28, knock-in reporter) PMID:24194600
- Insl5: (TS28, RT-PCR) PMID:27069866
- Ipo8 (importin 8): (TS28, knock-in reporter) PMID:24194600
- Isca1: (TS28, knock-in reporter) PMID:24194600
- Jup: (TS28, knock-in reporter) PMID:24194600
- Kcnb1: (TS28, knock-in reporter) PMID:24194600
- Kcnq2: (TS28, RT-PCR)
- Kif1b: (TS28, knock-in reporter) PMID:24194600
- Klhdc7a: (TS28, knock-in reporter) PMID:24194600
- Klhl2 (kelch-like 2, Mayven): (TS28, northern) PMID:12652657
- Lats2 (large tumor suppressor 2): (TS28, RT-PCR)
- Lep: (TS28, knock-in reporter) PMID:24194600; (TS28, northern) PMID:12588883; 1 more
- Lgals3: (TS28, knock-in reporter) PMID:24194600
- Lmbr1: (TS28, RT-PCR)
- Lmbr1l: (TS28, RT-PCR)
- Lpar1: (TS28, knock-in reporter) PMID:24194600
- Lpar6: (TS28, knock-in reporter) PMID:24194600
- Lpp: (TS28, knock-in reporter) PMID:24194600
- Lrrfip1: (TS28, RT-PCR) PMID:26586428
- Man2a1: (TS28, northern) PMID:12652657
- Mapkapk2: (TS28, RT-PCR)
- Marchf3: (TS28, knock-in reporter) PMID:24194600
- Mars2: (TS28, knock-in reporter) PMID:24194600
- Mdp1: (TS28, knock-in reporter) PMID:24194600
- Med11: (TS28, knock-in reporter) PMID:24194600
- Mepe: (TS28, RT-PCR) PMID:12421822
- Mest: (TS28, western) PMID:35867696
- Mitf: (TS28, RT-PCR) PMID:12652657
- Mki67: (TS26, RT-PCR) PMID:26243869; (TS27, RT-PCR) PMID:26243869
- Mlx (MAX-like protein X): (TS28, knock-in reporter) PMID:24194600
- Mmp16: (TS28, RT-PCR)
- Mmp17: (TS28, RT-PCR)
- Mob2: (TS28, knock-in reporter) PMID:24194600
- Mrm3: (TS28, knock-in reporter) PMID:24194600
- Mrpl18: (TS28, knock-in reporter) PMID:24194600
- Mrpl22: (TS28, knock-in reporter) PMID:24194600
- Mrpl58: (TS28, knock-in reporter) PMID:24194600
- Mrps18c: (TS28, knock-in reporter) PMID:24194600
- Mrps25: (TS28, knock-in reporter) PMID:24194600
- Mtmr1: (TS28, RT-PCR)
- Mtmr2: (TS28, RT-PCR)
- Mtmr3: (TS28, knock-in reporter) PMID:24194600
- Mylip: (TS28, knock-in reporter) PMID:24194600
- Myo16: (TS28, northern) PMID:12652657
- Myorg (myogenesis regulating glycosidase (putative)): (TS28, knock-in reporter) PMID:24194600
- Naip1: (TS28, RT-PCR)
- Nbr1: (TS28, knock-in reporter) PMID:24194600
- Ncald: (TS28, knock-in reporter) PMID:24194600
- Ndufs1: (TS28, knock-in reporter) PMID:24194600
- Ndufv1: (TS28, knock-in reporter) PMID:24194600
- Nedd4: (TS28, knock-in reporter) PMID:24194600
- Nek7: (TS28, knock-in reporter) PMID:24194600
- Nphp1: (TS28, northern) PMID:12652657
- Nr1d1: (TS28, knock-in reporter) PMID:24194600
- Nsun5: (TS28, knock-in reporter) PMID:24194600
- Ntaq1: (TS28, knock-in reporter) PMID:24194600
- Ntn4: (TS28, knock-in reporter) PMID:24194600
- Nup62: (TS28, knock-in reporter) PMID:24194600
- Nxn: (TS28, knock-in reporter) PMID:24194600
- Odc1: (TS28, knock-in reporter) PMID:24194600
- Ogn: (TS28, knock-in reporter) PMID:24194600
- Oip5os1: (TS28, RT-PCR) PMID:29887379
- Otub1: (TS28, western) PMID:34793600
- Oxtr: (TS28, knock-in reporter) PMID:24194600
- Pald1: (TS28, knock-in reporter) PMID:22354871
- Pank3: (TS28, knock-in reporter) PMID:24194600
- Panx1: (TS28, RT-PCR) PMID:31202927
- Panx2: (TS28, RT-PCR) PMID:31202927
- Panx3: (TS28, RT-PCR) PMID:31202927
- Parp16: (TS28, knock-in reporter) PMID:24194600
- Pcgf1: (TS28, knock-in reporter) PMID:24194600
- Pcx: (TS28, knock-in reporter) PMID:24194600
- Pcyt2: (TS28, northern) PMID:12652657
- Pde1b: (TS28, RT-PCR)
- Pde3b: (TS28, knock-in reporter) PMID:24194600
- Pdzk1 (PDZ domain containing 1): (TS28, northern) PMID:12652657; (TS28, RT-PCR) PMID:12652657
- Pfdn6: (TS28, knock-in reporter) PMID:24194600
- Phka2: (TS28, knock-in reporter) PMID:24194600
- Pibf1 (progesterone immunomodulatory binding factor 1): (TS28, knock-in reporter) PMID:24194600
- Pip4k2c: (TS28, knock-in reporter) PMID:24194600
- Pip5k1c: (TS28, knock-in reporter) PMID:24194600
- Plin1: (TS26, RT-PCR) PMID:26243869; (TS27, RT-PCR) PMID:26243869
- Plp1: (TS28, RT-PCR) PMID:9253653
- Pmepa1: (TS28, knock-in reporter) PMID:24194600
- Poglut3: (TS28, northern) PMID:12652657
- Postn (periostin, osteoblast specific factor): (TS28, knock-in reporter) PMID:24194600
- Pparg (peroxisome proliferator activated receptor gamma): (TS28, northern) PMID:10982846; (TS27, RT-PCR) PMID:26243869; 4 more
- Ppargc1a (peroxisome proliferative activated receptor, gamma, coactivator 1 alpha): (TS28, RT-PCR) PMID:20399150
- Ppm1a: (TS28, knock-in reporter) PMID:24194600
- Ppm1f: (TS28, RT-PCR)
- Ppm1g: (TS28, RT-PCR)
- Ppp1r35: (TS28, knock-in reporter) PMID:24194600
- Ppp1r9b: (TS28, knock-in reporter) PMID:24194600
- Ppp6r2: (TS28, knock-in reporter) PMID:24194600
- Pptc7: (TS28, knock-in reporter) PMID:24194600
- Prpf6: (TS28, knock-in reporter) PMID:24194600
- Prss12: (TS28, RT-PCR)
- Prss8: (TS28, RT-PCR) PMID:20152175
- Psap: (TS28, northern) PMID:12652657
- Psen1: (TS28, knock-in reporter) PMID:24194600
- Ptcd3: (TS28, knock-in reporter) PMID:24194600
- Ptch2: (TS28, RT-PCR); (TS28, knock-in reporter) PMID:24194600
- Ptger1: (TS28, RT-PCR)
- Ptms: (TS28, knock-in reporter) PMID:24194600
- Ptpro: (TS28, RT-PCR)
- Rab11fip5: (TS28, knock-in reporter) PMID:24194600
- Rabac1: (TS28, knock-in reporter) PMID:24194600
- Rapgef1 (Rap guanine nucleotide exchange factor (GEF) 1): (TS28, knock-in reporter) PMID:24194600
- Rasa1: (TS28, knock-in reporter) PMID:24194600
- Rasa3: (TS28, knock-in reporter) PMID:24194600
- Rbl2: (TS28, knock-in reporter) PMID:24194600
- Rbm4b: (TS28, knock-in reporter) PMID:24194600
- Rbpms: (TS28, RT-PCR) PMID:40602408
- Rbpms2 (RNA binding protein with multiple splicing 2): (TS28, RT-PCR) PMID:40602408
- Rdx (radixin): (TS28, knock-in reporter) PMID:24194600
- Rer1: (TS28, knock-in reporter) PMID:24194600
- Retn: (TS28, northern) PMID:11209052; (TS28, northern) PMID:12588883
- Retnla: (TS28, northern) PMID:11209052
- Rexo4: (TS28, knock-in reporter) PMID:24194600
- Rgp1: (TS28, knock-in reporter) PMID:24194600
- Rgs2: (TS28, RT-PCR)
- Rgs4: (TS28, RT-PCR)
- Rgs5: (TS28, RT-PCR)
- Ric8a: (TS28, knock-in reporter) PMID:24194600
- Rilpl2: (TS28, knock-in reporter) PMID:24194600
- Rimoc1 (RAB7A interacting MON1-CCZ1 complex subunit 1): (TS28, knock-in reporter) PMID:24194600
- Rin3: (TS28, knock-in reporter) PMID:24194600
- Rint1: (TS28, knock-in reporter) PMID:24194600
- Rnf10: (TS28, knock-in reporter) PMID:24194600
- Rnf121: (TS28, knock-in reporter) PMID:24194600
- Rnf25: (TS28, knock-in reporter) PMID:24194600
- Rras2: (TS28, knock-in reporter) PMID:22535521; (TS28, RT-PCR) PMID:22535521
- S1pr1: (TS28, northern) PMID:11443127
- S1pr2: (TS28, northern) PMID:11443127
- S1pr3: (TS28, northern) PMID:11443127
- S1pr4: (TS28, RT-PCR)
- Sart1 (squamous cell carcinoma antigen recognized by T cells 1): (TS28, knock-in reporter) PMID:24194600
- Scamp5: (TS28, knock-in reporter) PMID:24194600
- Scarb1: (TS28, knock-in reporter) PMID:24194600
- Scd1: (TS27, western) PMID:33888555; (TS28, northern) PMID:12588883; 1 more
- Scn11a: (TS28, RT-PCR)
- Scn9a: (TS28, RT-PCR)
- Sdha: (TS28, knock-in reporter) PMID:24194600
- Sema5a: (TS28, RT-PCR)
- Sema6c: (TS28, RT-PCR)
- Sesn1: (TS28, knock-in reporter) PMID:24194600
- Setdb1: (TS28, northern) PMID:12652657
- Sfxn1: (TS28, knock-in reporter) PMID:24194600
- Sfxn5: (TS28, knock-in reporter) PMID:24194600
- Sgms2 (sphingomyelin synthase 2): (TS28, RT-PCR) PMID:31202927
- Sipa1l1: (TS28, knock-in reporter) PMID:24194600
- Slc13a1: (TS28, RT-PCR) PMID:31202927
- Slc16a3 (solute carrier family 16 (monocarboxylic acid transporters), member 3): (TS28, RT-PCR) PMID:31202927
- Slc18a1: (TS28, RT-PCR)
- Slc1a3: (TS28, knock-in reporter) PMID:24194600
- Slc25a1: (TS28, western) PMID:31959914
- Slc25a21: (TS28, RT-PCR) PMID:19825180
- Slc2a4: (TS28, northern) PMID:10982846
- Slc50a1: (TS28, knock-in reporter) PMID:24194600
- Slc6a11: (TS28, RT-PCR)
- Slc6a9 (solute carrier family 6 (neurotransmitter transporter, glycine), member 9): (TS28, RT-PCR)
- Slc7a8: (TS28, RT-PCR)
- Slc9a6: (TS28, knock-in reporter); (TS28, RT-PCR)
- Slc9d1: (TS28, knock-in reporter) PMID:24194600
- Snapin: (TS28, knock-in reporter) PMID:24194600
- Sncg: (TS28, immunohistochemistry) PMID:18424589; (TS28, RT-PCR) PMID:18424589; 1 more
- Snx18: (TS28, knock-in reporter) PMID:24194600
- Snx3: (TS28, knock-in reporter) PMID:24194600
- Sorl1 (sortilin-related receptor, LDLR class A repeats-containing): (TS28, knock-in reporter) PMID:24194600
- Sort1: (TS28, knock-in reporter) PMID:24194600
- Sox18: (TS28, knock-in reporter) PMID:24194600
- Spata6: (TS28, northern) PMID:12652657
- Spint1: (TS28, RT-PCR) PMID:20152175
- Spint2: (TS28, RT-PCR) PMID:20152175
- Srebf1: (TS28, northern) PMID:10982846
- Sstr1: (TS28, RT-PCR)
- St14: (TS28, RT-PCR) PMID:20152175
- Steap3: (TS28, knock-in reporter) PMID:24194600
- Stim2: (TS28, knock-in reporter) PMID:24194600
- Stk38: (TS28, knock-in reporter) PMID:24194600
- Stox2: (TS28, knock-in reporter) PMID:24194600
- Strn3: (TS28, knock-in reporter) PMID:24194600
- Stx16: (TS28, knock-in reporter) PMID:24194600
- Stx2: (TS28, knock-in reporter) PMID:24194600
- Tada1: (TS28, knock-in reporter) PMID:24194600
- Tatdn2: (TS28, knock-in reporter) PMID:24194600
- Tex2: (TS28, knock-in reporter) PMID:24194600
- Tfe3: (TS28, northern) PMID:12652657
- Tgfbr1: (TS28, RT-PCR)
- Thbs4: (TS28, RT-PCR)
- Thra: (TS28, knock-in reporter) PMID:24194600
- Timp3: (TS28, knock-in reporter) PMID:24194600
- Tiprl: (TS28, knock-in reporter) PMID:24194600
- Tmco6: (TS28, knock-in reporter) PMID:24194600
- Tmeff2: (TS28, knock-in reporter) PMID:22828515
- Tmem129: (TS28, knock-in reporter) PMID:24194600
- Tmem222: (TS28, knock-in reporter) PMID:24194600
- Tmprss13: (TS28, RT-PCR)
- Tmprss2: (TS28, RT-PCR) PMID:20152175
- Tmx2 (thioredoxin-related transmembrane protein 2): (TS28, knock-in reporter) PMID:24194600
- Tnfrsf1a: (TS28, knock-in reporter) PMID:24194600
- Tnks2: (TS28, knock-in reporter) PMID:24194600
- Toe1: (TS28, knock-in reporter) PMID:24194600
- Tor1aip1: (TS28, knock-in reporter) PMID:24194600
- Tox4: (TS28, knock-in reporter) PMID:24194600
- Tpcn1: (TS28, knock-in reporter) PMID:24194600
- Tpp1: (TS28, RT-PCR)
- Tppp: (TS28, knock-in reporter) PMID:24194600
- Trap1: (TS28, northern) PMID:12652657
- Trarg1: (TS28, RT-PCR) PMID:17689857; (TS28, western) PMID:17689857
- Trf: (TS28, northern) PMID:10982846
- Tspan18: (TS28, knock-in reporter) PMID:24194600
- Ttc3 (tetratricopeptide repeat domain 3): (TS28, RT-PCR) PMID:9603993
- Ttll10: (TS28, northern) PMID:12652657
- Ube2b: (TS28, knock-in reporter) PMID:24194600
- Ube2o: (TS28, knock-in reporter) PMID:24194600
- Uchl1: (TS28, RT-PCR)
- Ucp1: (TS28, western) PMID:25863250
- Ucp2: (TS28, RT-PCR) PMID:20399150
- Ucp3 (uncoupling protein 3 (mitochondrial, proton carrier)): (TS28, RT-PCR) PMID:20399150
- Vamp8: (TS28, knock-in reporter) PMID:24194600
- Vdac1: (TS28, western) PMID:19646951
- Vegfa: (TS28, western) PMID:12032352
- Vegfb: (TS28, knock-in reporter) PMID:24194600
- Vegfd: (TS28, northern) PMID:12652657
- Vps13b: (TS28, RT-PCR) PMID:37573958
- Vps39: (TS28, knock-in reporter) PMID:24194600
- Washc3: (TS28, knock-in reporter) PMID:24194600
- Wbp1l: (TS28, knock-in reporter) PMID:24194600
- Wdr12: (TS28, knock-in reporter) PMID:24194600
- Whamm: (TS28, knock-in reporter) PMID:24194600
- Xpnpep3: (TS28, knock-in reporter) PMID:24194600
- Xrcc3: (TS28, knock-in reporter) PMID:24194600
- Ypel1: (TS28, northern) PMID:12652657
- Zbtb4: (TS28, knock-in reporter) PMID:24194600
- Zbtb43: (TS28, knock-in reporter) PMID:24194600
- Zfp106: (TS28, northern) PMID:15656981
- Zfp346: (TS28, knock-in reporter) PMID:24194600
- Zfp60: (TS28, knock-in reporter) PMID:24194600
- Zfp961: (TS28, knock-in reporter) PMID:24194600
